MCM10
Homo sapiens, miEAA, NPInter mature

microRNAs (8):
- hsa-miR-30c-2-3p
- hsa-miR-920
- hsa-miR-615-3p
- hsa-miR-10a-3p
- hsa-miR-193b-3p
- hsa-miR-30b-3p
- hsa-miR-10b-3p
- hsa-miR-30c-1-3p
